Compound: lysergide
Species: Homo sapiens
Database: DrugCentral

Targets (16):
- DRD4 (dopamine receptor D4): pKi 7.25; gpcr
- ADRB1 (adrenoceptor beta 1): pKi 6.85; gpcr
- DRD3 (dopamine receptor D3): pKi 6.9; gpcr
- HTR2C (5-hydroxytryptamine receptor 2C): pKi 8.3; gpcr
- HTR1A (5-hydroxytryptamine receptor 1A): pKi 8.856; gpcr
- DRD2 (dopamine receptor D2): pEC50 6.979; gpcr
- HRH1 (histamine receptor H1): pKi 5.81; gpcr
- HTR1D (5-hydroxytryptamine receptor 1D): pKi 8.41; gpcr
- HTR7 (5-hydroxytryptamine receptor 7): pKd 8.52; gpcr
- HTR2B (5-hydroxytryptamine receptor 2B): pKi 7.52; gpcr
- HTR1E (5-hydroxytryptamine receptor 1E): pKi 7.03; gpcr
- HTR5A (5-hydroxytryptamine receptor 5A): pKi 8.05; gpcr
- HTR2A (5-hydroxytryptamine receptor 2A): pKi 9.12; gpcr
- ADRB2 (adrenoceptor beta 2): pKi 6.13; gpcr
- HTR6 (5-hydroxytryptamine receptor 6): pKi 8.4; gpcr
- DRD5 (dopamine receptor D5): pKi 6.47; gpcr
